# DNA dealkylation involved in DNA repair (GO:0006307)

Organism: Mus musculus
Source: miEAA, GO Annotations indirect mature

microRNAs (18):
- mmu-miR-343
- mmu-miR-297a-5p
- mmu-miR-466i-3p
- mmu-miR-669c-3p
- mmu-miR-297b-5p
- mmu-miR-1942
- mmu-miR-466q
- mmu-miR-467f
- mmu-miR-362-3p
- mmu-miR-297c-5p
- mmu-miR-466c-5p
- mmu-miR-3473c
- mmu-miR-511-3p
- mmu-miR-466f-3p
- mmu-miR-466b-5p
- mmu-miR-329-3p
- mmu-miR-466o-5p
- mmu-miR-6908-3p
